# descending aorta stenosis

Organism: Mus musculus
Source: Mouse Genome Informatics, Mammalian Phenotype annotations of single-gene genotypes

diffuse constriction or narrowing of the descending aorta

Genes whose perturbation gives this phenotype (1):
- Efemp2 (epidermal growth factor-containing fibulin-like extracellular matrix protein 2): Efemp2<tm1Dgen>/Efemp2<tm1Dgen> PMID:16478991

Identifier: MP:0010641
Parent terms: is a abnormal descending aorta morphology; is a aorta stenosis
